# MP_SHORT_ESTRUS

Organism: Mus musculus
Source: MSigDB 2026.2.Mm, Mammalian Phenotype Ontology

decrease in the length of the estrous phase of the estrous cycle in female animals

Members (8):
- Hoxa5 (homeobox A5)
- Bmi1 (Bmi1 proto-oncogene, polycomb ring finger)
- Nr2c2 (nuclear receptor subfamily 2, group C, member 2)
- Cbs (cystathionine beta-synthase)
- Grem2 (gremlin 2, DAN family BMP antagonist)
- Nhlh2 (nescient helix loop helix 2)
- Timp1 (tissue inhibitor of metalloproteinase 1)
- Tnfaip3 (tumor necrosis factor, alpha-induced protein 3)

Exact source: MP:0009018
